Gene list: colorectal cancer
Species: Homo sapiens
Database: Harmonizome dataset GAD Gene-Disease Associations
Description: A large intestine cancer that is located_in the colon and/or located_in the rectum. (Human Disease Ontology, DOID_9256)
Set type: disease
Association: gene-disease associations curated from genetic association studies
Measurement: genetic association by data aggregation from genome-wide association and other genetic association studies

Genes (397):
PLD2, PLAU, MYC, MMP9, MMP7, PPARGC1A, CDKN2B, SERPINE1, RNASE1, RAD18, F5, XPA, AXIN1, SOD2, BMP1, HDAC9, SELENOP, BCL2L1, CUBN, PPARG, GSTA1, DRD2, NOD1, PDCD1LG2, MICA,
ERCC1, PSMB9, ING1, IGF1R, MT-ND6, RRM2B, RIPK1, DNMT1, PPP1R3A, MT-ND1, IRS2, AXIN2, SECISBP2, CBS, ADH1C, CCN4, IGFBP3, MT-ND5, CDKN2A, MAPRE2, AMD1, BHMT, MLH3, SLC19A1, HPGD,
MT-TN, AKAP10, SMURF1, CA6, ABCC3, EGFR, HMGCR, CTLA4, SLC6A4, CDH3, CYP3A4, FOLH1, NOS2, CD86, PYGO1, GLI3, BTRC, FURIN, MT-ATP6, CYP3A5, DACT1, ACE, CASP10, SLC22A5, ALOX5,
CIITA, BMPR2, THBS1, CASP7, HIC1, FCGR2A, CXCL8, CAT, DPYD, EXO1, IL4R, HLA-DQA1, MT-TD, SELE, CASP6, XRCC5, EGF, CES2, RMI1, RPRM, HSD17B3, NR1I2, FASLG, MSH2, TBR1,
MT-ND4, HLA-DRB1, WNT2B, CD28, MPO, MDM2, ARL11, GREM1, MT-TR, NAT2, PGR, MT-ND4L, RB1, LTBP4, IL10, TGFB1, HIF1A, GSTT2, MMP2, HFE, AKAP9, PRDM2, MASP2, CTSB, CRP,
MT-TG, SLC22A4, MMRN1, IKBKB, NOD2, CYP1A1, CYP1B1, IL6, UGT1A6, GSTM1, PMS1, FMO3, TNF, ITGA2, DKK3, SELENOS, NOS3, TS13, MTRR, CD36, ERCC3, ADIPOQ, MT-TL2, BLM, CDKN1A,
CYP1A2, MBL2, TTK, MT-CYB, POU2AF1, MAT2A, IRS1, LCT, KRAS, CDX2, CPA4, ADA, TCN2, CCN6, SFRP4, MT-CO2, CYP2D6, CARD8, GSDME, CXCL12, ERBB4, GDF15, CYP17A1, KDR, TNFRSF10B,
PPARD, MMP1, UGT1A, SHMT1, HSD17B2, PIK3CA, LEPR, CTNNB1, RNASEL, ESR2, MLH1, BMP2, GH1, CYP2A6, MT-ND3, XRCC3, EIF3H, ATG2B, OGG1, MTHFS, UGT1A8, EHMT1, COMT, MMP3, MAP2K4,
MSH3, ERCC4, MT-TQ, IL1RN, NRAS, WRN, GSTT1, SELENOF, FOLR1, MSH6, GHSR, NR3C1, LEP, NAT1, CYP2C19, BAMBI, CBLIF, MYCL, NR4A2, SFRP2, AHR, BRAF, TLE1, UGT1A7, BMP4,
GSTM2, SELP, ATG5, UGT1A1, DRD3, FCGR3A, EPHX2, NLK, RETN, DLG5, ADRB3, MDK, VEGFA, ICAM1, CHEK2, XRCC2, DNMT3A, TCF7L2, BIRC5, TAS2R14, MT-ND2, DCC, IL1B, INSR, ALOX12,
ABCB1, ERCC5, DHFR, AMPD1, SLC10A2, HRAS, GSTP1, NFKB1, E2F2, XRCC1, ATIC, IGF1, EPHB2, MANBA, XK, TP53, VDR, PTEN, POU2AF2, DRD4, ESR1, MTHFD1, ALDH1L1, CYP2E1, ABCC1,
CASP8, RHPN2, MTR, MYO3A, AHCY, MYH1, DNMT3B, TFRC, ADH1B, CXCR4, ASCC3, IL4, SULT1A1, UMPS, APEX1, NUDT1, IL1A, INHBA, NBN, GPX4, TYMS, LTBP1, ADIPOR1, MT-TT, GPX1,
NR1H3, TLR4, EPHX1, CASP9, APC, XRCC4, WIF1, ATG12, CAPN10, RFC1, CASP3, BID, ATM, ITGB3, MT-CO3, BRCA1, INS, IGFBP1, ERBB2, GSTA4, SMAD7, FAS, TCF7, RNR2, CYP19A1,
CASR, PPP1R13L, MUTYH, NME1, TP73, GSTM3, GHRL, MC4R, NDRG1, FABP2, CCND1, GGH, FCGR1A, AURKA, APOE, TXNRD2, ADH1A, COL11A1, MGMT, ERCC2, CELF4, EHMT2, CYP2C9, PMS2, CYP2W1,
ATG9B, MTHFR, ODC1, HLA-DQB1, TGFBR1, IL12B, ALDH2, POLR1G, CNR1, CCL1, PLA2G2A, PRNP, GNAS, PTGS2, PARP1, ADRB2, CDH1, F2, NQO1, GSTA2, BRCA2, MT-CO1, SERPINA1, ABCG2, DHX36,
KLRK1, PTGS1, RAD51, MRC1, PTPRJ, FPGS, ADAR, AKT1, ABCC2, SERPINF1, RXRA, SULT1A2, FGF4, TPMT, UGT1A9, DAPK1, CYP7A1, CSNK2A1, GART, LIPC, IL18, ESRRG
